fibroblast growth factor receptor signaling pathway
Homo sapiens, Harmonizome dataset GO Biological Process Annotations

The series of molecular signals generated as a consequence of a fibroblast growth factor receptor binding to one of its physiological ligands. (Gene Ontology, GO_0008543)

Link: http://amigo.geneontology.org/amigo/term/GO:0008543
Set type: biological process
Association: gene-biological process associations from curated gene annotations
Measurement: association by literature curation

Genes (163):
ADCY1, ADCY2, ADCY3, ADCY4, ADCY5, ADCY6, ADCY7, ADCY8, ADCY9, AGO1, AGO2, AGO3, AGO4, AKT1, AKT1S1, BAD, BRAF, BTC, CAMK4, CASP9, CBL, CCN2, CD19, CD28, CD80,
CD86, CDK1, CDKN1A, CDKN1B, CEP57, CHUK, CREB1, EGF, EGFR, ERBB2, ERBB3, ERBB4, EREG, FGF1, FGF10, FGF12, FGF16, FGF17, FGF18, FGF19, FGF2, FGF20, FGF21, FGF22, FGF23,
FGF3, FGF4, FGF5, FGF6, FGF7, FGF8, FGF9, FGFR1, FGFR2, FGFR3, FGFR4, FGFRL1, FIBP, FOXO1, FOXO3, FOXO4, FRS2, FRS3, FYN, GAB1, GRB2, GRK2, GSK3A, GSK3B, HBEGF,
HRAS, IQGAP1, IRS1, IRS2, ITPR1, ITPR2, ITPR3, KIF16B, KIT, KITLG, KL, KLB, KRAS, LCK, MAP2K1, MAP2K2, MAPK1, MAPK3, MAPKAP1, MDM2, MKNK1, MLST8, MOV10, MTOR, NDST1,
NOG, NR4A1, NRAS, NRG1, NRG2, NRG4, PDE1A, PDE1B, PDE1C, PDGFA, PDGFB, PDGFRA, PDGFRB, PDPK1, PHLPP1, PHLPP2, PIK3CA, PIK3CB, PIK3CD, PIK3R1, PIK3R2, PLCG1, PPP2CA, PPP2CB, PPP2R1A,
PRKACA, PRKACB, PRKACG, PRKAR1A, PRKAR1B, PRKAR2A, PRKAR2B, PRKCA, PRKCD, PRKCE, PRKCG, PTEN, PTPN11, RAB14, RAF1, RICTOR, RPS27A, RPS6KB2, SETX, SHC1, SHCBP1, SHOC2, SOS1, SPRY2, SRC,
THEM4, TNRC6A, TNRC6B, TNRC6C, TRAT1, TRIB3, TRIM71, TSC2, UBA52, UBB, UBC, VAV1, YWHAB
